# Spinocerebellar ataxia with epilepsy

Organism: Homo sapiens
Source: Orphanet rare diseases and associated genes

A rare, mitochondrial DNA maintenance syndrome characterized by cerebellar ataxia, sensory peripheral neuropathy, myoclonus, epilepsy, progressive cognitive impairment, late-onset ptosis and external ophthalmoplegia. Liver failure may also occur, most often in association with the use of antiepileptic drug sodium valproate.

Associated genes (1):
- POLG (DNA polymerase gamma, catalytic subunit): disease-causing germline mutation(s), PMID:15824347

Identifier: ORPHA:254881
Parent terms: is a Ataxia neuropathy spectrum; is a Neurometabolic disease
